# epidermal growth factor catabolic process

Organism: Homo sapiens
Source: Gene Ontology annotations
Aspect: biological process
Evidence codes: IEA electronic annotation; IMP mutant phenotype

The chemical reactions and pathways resulting in the breakdown of epidermal growth factor (EGF), following internalization of the receptor-bound ligand into the signal-receiving cell. Full breakdown of epidermal growth factor results in a ligand that is unable to bind and activate its receptor.

Genes annotated directly (2):
- RAB7A (RAB7A, member RAS oncogene family): involved in, IMP PMID:18272684
- SNX5 (sorting nexin 5): involved in, IEA

Identifier: GO:0007174
Synonyms: EGF breakdown; EGF catabolism; epidermal growth factor breakdown; epidermal growth factor catabolism
Parent terms: is a protein catabolic process; is a negative regulation of epidermal growth factor receptor signaling pathway
